# ATP metabolic process

Organism: Escherichia coli K-12
Source: Gene Ontology annotations
Aspect: biological process
Evidence codes: IEA electronic annotation

The chemical reactions and pathways involving ATP, adenosine triphosphate, a universally important coenzyme and enzyme regulator.

Genes annotated directly (2):
- atpA (ATP synthase F1 complex subunit alpha): involved in, IEA
- atpD (ATP synthase F1 complex subunit beta): involved in, IEA

Further genes annotated to more specific terms (22):
- atpB (ATP synthase Fo complex subunit a)
- atpC (ATP synthase F1 complex subunit epsilon)
- atpE (ATP synthase Fo complex subunit c)
- atpF (ATP synthase Fo complex subunit b)
- atpG (ATP synthase F1 complex subunit gamma)
- atpH (ATP synthase F1 complex subunit delta)
- eno (enolase)
- fbaA (fructose-bisphosphate aldolase class II)
- fliI (flagellar export ATPase FliI)
- gapA (glyceraldehyde-3-phosphate dehydrogenase A)
- glk (glucokinase)
- gpmA (2,3-bisphosphoglycerate-dependent phosphoglycerate mutase)
- gpmM (2,3-bisphosphoglycerate-independent phosphoglycerate mutase)
- mdh (malate dehydrogenase)
- pfkA (6-phosphofructokinase 1)
- pfkB (6-phosphofructokinase 2)
- pgi (glucose-6-phosphate isomerase)
- pgk (phosphoglycerate kinase)
- pykA (pyruvate kinase 2)
- pykF (pyruvate kinase 1)
- tpiA (triose-phosphate isomerase)
- ytjC (putative phosphatase)

Identifier: GO:0046034
Synonyms: ATP metabolism
Parent terms: is a nucleoside triphosphate metabolic process; is a purine ribonucleotide metabolic process; is a purine ribonucleoside triphosphate metabolic process
Child terms with annotated genes: glycolytic process (15); ATP biosynthetic process (9)
